positive regulation of very-low-density lipoprotein particle remodeling
Homo sapiens, Harmonizome dataset GO Biological Process Annotations

Any process that increases the rate, frequency or extent of very-low-density lipoprotein particle remodeling. Very-low-density lipoprotein particle remodeling is the acquisition, loss or modification of a protein or lipid within a very-low-density lipoprotein particle, including the hydrolysis of triglyceride by hepatic lipase or lipoprotein lipase and the subsequent loss of free fatty acid. (Gene Ontology, GO_0010902)

Link: http://amigo.geneontology.org/amigo/term/GO:0010902
Set type: biological process
Association: gene-biological process associations from curated gene annotations
Measurement: association by literature curation

Genes (2):
- APOA5 (apolipoprotein A5)
- APOC2 (apolipoprotein C2)
